# MCM2

Organism: Homo sapiens
Source: Enrichr library BioPlex 2017
Set type: proteins that physically interact with the named protein or belong to its complex
Resource: http://bioplex.hms.harvard.edu/

Genes (12):
L3MBTL1, H2BC1, H4C1, NAA40, SSRP1, MACROH2A2, SPIN2B, ASF1B, MCM3, ASF1A, H3C1, H2AX
